Organism: Homo sapiens
Source: ChEA3 tissue library, ovary
Content: genes co-expressed with the factor in samples of this tissue

Co-expressed genes (300):
KCNJ9, RP11-803A13.1, UNC93B7, AC018892.9, RP11-536C10.21, RP11-405F3.2, KRTAP10-4, RP11-537H15.4, CRACDL, PGAM1P6, RP11-147L13.7, LCE1E, CYP26C1, LMLN, ZNF628, TMEM150B, CCDC74B, RP11-21G15.1, RP5-1100E15.4, OR10B1P, LCN8, RNF224, RP11-31H15.2, LBX2, RP11-386M24.4,
PFKL, RP11-578F21.2, TLX2, PRDM15, CICP1, MLC1, LRFN3, DSPP, PTGER1, TXNRD3, HMGN1P16, CTD-2547E10.3, RP11-178C3.7, COL6A2, RP11-475E11.9, NEURL2, RP11-366M4.12, GAPDHP38, SLC6A8, GTPBP6, SLC25A47P1, RPAP1, CFAP144P2, RP11-46B11.2, RPS10P20,
RP11-312J18.5, RPL12P30, RP11-341G5.2, AK8, TRAF6P1, AZU1P1, RP11-262H14.5, IGHV3-25, PGAM1P12, RP11-486O13.3, C1DP4, OR7E111P, TRIM63, AL356585.1, AL356585.2, GPR101, MTND5P27, RPL7AP73, RP11-485M7.1, AC000374.1, PRDX2P2, MTND1P8, RPS6KA2, GAPDHP47, RP11-686D22.7,
SIRPD, CTD-2248H3.1, PGAM1P9, OR4A48P, ASB11, MADCAM1, MATN4, AL365273.1, AC015922.5, FLG, PALM3, RP11-123G9.1, RP11-1099M24.7, GEMIN8P4, RP11-512F24.1, DDX11L9, RP11-369G6.2, GCNT1P1, TCHH, PHB1P5, ZNF316, KCTD11, IGLL3P, ENPP7P12, NDUFAF4P1,
RP11-77K12.7, CRTC3, TSLIG3A, BNIP3P27, RP11-757G14.3, HNRNPA1P53, RP3-347M6.2, RP11-52B19.10, LTC4S, MEIG1, PGAM1P10, PNLIPP1, LL0XNC01-116E7.5, TREH, CARD8, COL6A1, POMGNT2, ASMT, RP11-490H24.5, MYPOP, RP11-464D20.2, GAPDHP70, TTF1, CAV3, RP11-446E24.4,
RP11-229P13.27, MAP1LC3BP1, RP11-456J20.1, AC010240.2, CRIPAK, BNIP3P37, MTCO1P11, GNPDA2, CTD-2102P23.1, FABP5P11, RP11-261B23.1, ABCD1, PCDHA12, TAF3, LCNL1, FRG2JP, KLF4P1, CARM1LP, LARP1, TGFBR3, CMKLR2, CBX1P2, ALG12, RP11-474D14.2, AHCYP7,
TMEM79, PLA2G2C, RP11-145E5.5, ZSWIM4, PLEKHF1, ZNF418, MYL4, RBBP8NL, GPR146, PGAM4, ZNF574, RP11-631M6.2, FTLP14, HIC2, LCN10, PCDHB6, CLIP3, FIZ1, NANOS3, ATN1, ANP32CP, RP11-12J10.3, BRD4, RP11-409C19.2, NUDT7,
AC006116.27, MACIR, RP11-1G11.2, ZNF705D, RP11-113A11.1, TMEM86B, UCK1, RAMP1, RP13-582O9.6, CLDN3, RP11-124D2.7, TBX19, FZD10, PRKACA, MED26, ACTG1P15, PNMA6A, CIMAP1B, RP11-266I3.1, LL0XNC01-16G2.1, RP11-325E14.5, ADRA2A, ZSCAN25, KARS1P3, RP11-655B23.1,
CDHR3, MUC5B, PLXNA1, TLK1, OVOL3, EFEMP2, MPZ, SYNGR1, MZF1, ZBTB3, RP11-455G16.1, BRME1, RBM28, MLLT6, NEU4, RP11-106M3.5, MGRN1, UBE2MP1, GAPDHP55, ABHD1, DHRS4L2, ZIC1, RP11-603B24.1, RFX1, NTN3,
DDX12P, HMGCLL1, ZSWIM9, MTCO1P18, NDE1P2, EPS8L2, TMEM198, AFF2, ADGRL1, RP1-95L4.2, KCNJ12, CEL, FAM9A, AC092798.2, ZNF275, NTF6A, ERF, CACNA2D2, PITPNM2, VPS9D1, ZIC4, RP11-570L14.1, POLR3GP1, RUNX1, AP000357.4,
TMPRSS7, DUOX1, SMAP2, KCNT1, DCAF1, ZNF513, WIZ, AC067945.3, ATF4P3, SIX5, ULK1, POU3F3, CCDC136, MEN1, TAS1R1, MGAT3, RPL7AP71, CERS3, TET3, TPO, NCOR2, TRIM14, RP11-342F17.2, IDUA, STX16-NPEPL1,
RP11-63K6.1, KLF7, DENND4B, PCGF3, ZBTB8OSP2, CHST1, CACNA1B, NCDN, RNF44, RWDD4P2, CHERP, SLC12A7, WFS1, SSH3, CTAGE3P, PRDM16, SYNE4, CCDC71, NME1P1, EIF3FP1, LRRC71, KLF13, FNDC11, GBA1LP, BCL9L

Transcription factor: FOXJ2 (forkhead box J2)
